Organism: Homo sapiens
Source: miEAA, miRTarBase mature

microRNAs (22):
- hsa-miR-147a
- hsa-miR-329-3p
- hsa-miR-335-5p
- hsa-miR-362-3p
- hsa-miR-4445-5p
- hsa-miR-4688
- hsa-miR-486-3p
- hsa-miR-5010-3p
- hsa-miR-513a-5p
- hsa-miR-5589-3p
- hsa-miR-574-5p
- hsa-miR-592
- hsa-miR-597-5p
- hsa-miR-6721-5p
- hsa-miR-6743-5p
- hsa-miR-6758-5p
- hsa-miR-6767-3p
- hsa-miR-6818-5p
- hsa-miR-6856-5p
- hsa-miR-6867-5p
- hsa-miR-8068
- hsa-miR-8485

microRNA set: HS6ST3
